Disease: cone-rod dystrophy 15
Species: Danio rerio
Database: Alliance of Genome Resources disease annotations
Description: A cone-rod dystrophy that has material basis in homozygous mutation in the CDHR1 gene on chromosome 10q23.
Identifier: DOID:0111021
Synonyms: CORD15
Parent terms: is a cone-rod dystrophy
Evidence codes: IEA electronic annotation

Associated genes (1):
- cdhr1a (cadherin related family member 1a): implicated via orthology, IEA based on CDHR1 (Hsa)
